# prephenate dehydrogenase (NAD+) activity

Organism: Schizosaccharomyces pombe
Source: Gene Ontology annotations
Aspect: molecular function
Evidence codes: IBA biological aspect of ancestor; IEA electronic annotation; IMP mutant phenotype

Catalysis of the reaction: NAD+ + prephenate = (4-hydroxyphenyl)pyruvate + CO2 + NADH.

Genes annotated directly (1):
- tyr1 (NADP-dependent prephenate dehydrogenase Tyr1): enables, IMP PMID:15704224; IEA; IBA

Identifier: GO:0008977
Parent terms: is a oxidoreductase activity, acting on the CH-CH group of donors, NAD or NADP as acceptor
